Organism: Mus musculus
Source: PanglaoDB
Organ: Smooth muscle
Germ layer: Mesoderm

Other markers (6):
Myh11, Acta2, Wt1, Sema3d, Pdgfrb, Tbx18

Cell type: Vascular smooth muscle cells
